Disease: congenital central hypoventilation syndrome
Species: Xenopus tropicalis
Database: Alliance of Genome Resources disease annotations
Description: An autonomic nervous system disease characterized by reduced responsiveness of the respiratory center to carbon dioxide, diminished pupillary light responses, and other symptoms related to defects in the autonomic nervous system and that has material basis in most commonly heterozygous mutation in the PHOX2B gene on chromosome 4p13 and less frequently mutations in the RET, GDNF, EDN3, BDNF, or ASCL1 genes.
Identifier: DOID:0060731
Synonyms: CCHS; congenital central alveolar hypoventilation syndrome; congenital central hypoventilation; congenital failure of autonomic control; congenital Ondine curse; idiopathic congenital central alveolar hypoventilation
Parent terms: is a autosomal dominant disease; is a physical disorder; is a autonomic nervous system disease; is a syndrome; is a Hypoventilation; is a central sleep apnea
Evidence codes: IEA electronic annotation

Associated genes (5):
- bdnf (brain-derived neurotrophic factor): implicated via orthology, IEA based on BDNF (Hsa)
- lbx1 (ladybird homeobox 1): implicated via orthology, IEA based on LBX1 (Hsa)
- myo1h (myosin IH): implicated via orthology, IEA based on MYO1H (Hsa)
- phox2b (paired like homeobox 2B): implicated via orthology, IEA based on PHOX2B (Hsa); IEA based on PHOX2B (Hsa), Phox2b (Mmu)
- tlx3 (T cell leukemia homeobox 3): implicated via orthology, IEA based on Tlx3 (Mmu)
